Organism: Arabidopsis thaliana
Source: Plant Cistrome DAP-seq (O'Malley et al. 2016) (part 2 of 2)
Assay: DAP-seq on PCR-amplified, unmethylated leaf genomic DNA
Peaks: 9982
Target rule: peak summit from 1,000 bp upstream to 200 bp downstream of the gene start

Genes with a peak near their start, continued:
AT4G15690, AT4G16270, AT4G16442, AT4G16447, AT4G16560, AT4G16695, AT4G16748, AT4G16807, AT4G17565, AT4G17670, AT4G17720, AT4G17810, AT4G17998, AT4G18000, AT4G18220, AT4G18280, AT4G18340, AT4G18425, AT4G18440, AT4G18465, AT4G18520, AT4G18815, AT4G18850, AT4G18930, AT4G18975,
AT4G19095, AT4G19160, AT4G19180, AT4G19200, AT4G19220, AT4G19410, AT4G19440, AT4G19460, AT4G19550, AT4G19570, AT4G19590, AT4G19970, AT4G20040, AT4G20095, AT4G20150, AT4G20160, AT4G20325, AT4G20390, AT4G21065, AT4G21240, AT4G21770, AT4G21780, AT4G21920, AT4G22060, AT4G22212,
AT4G22214, AT4G22250, AT4G22280, AT4G22505, AT4G22510, AT4G23040, AT4G23050, AT4G23370, AT4G23380, AT4G23432, AT4G23520, AT4G23530, AT4G23770, AT4G23870, AT4G24026, AT4G24060, AT4G24110, AT4G24175, AT4G24265, AT4G24420, AT4G24430, AT4G24565, AT4G24710, AT4G24805, AT4G25330,
AT4G25433, AT4G25580, AT4G25980, AT4G26040, AT4G26130, AT4G26390, AT4G26470, AT4G26490, AT4G26620, AT4G26675, AT4G26770, AT4G26790, AT4G26810, AT4G26950, AT4G27220, AT4G27350, AT4G27435, AT4G27560, AT4G27745, AT4G27885, AT4G27890, AT4G28150, AT4G28290, AT4G28300, AT4G28330,
AT4G28440, AT4G28770, AT4G28775, AT4G28780, AT4G28800, AT4G28811, AT4G28930, AT4G29020, AT4G29033, AT4G29035, AT4G29100, AT4G29270, AT4G29420, AT4G29450, AT4G29570, AT4G29580, AT4G29590, AT4G29600, AT4G29620, AT4G29640, AT4G29650, AT4G29950, AT4G30330, AT4G30350, AT4G30500,
AT4G30620, AT4G30630, AT4G30770, AT4G30940, AT4G31110, AT4G31250, AT4G31265, AT4G31280, AT4G31360, AT4G31460, AT4G31740, AT4G31830, AT4G31895, AT4G31985, AT4G32000, AT4G32295, AT4G32330, AT4G32360, AT4G32480, AT4G32600, AT4G32780, AT4G32785, AT4G32820, AT4G33160, AT4G33700,
AT4G33820, AT4G34555, AT4G34588, AT4G34630, AT4G35140, AT4G35360, AT4G35370, AT4G35380, AT4G35540, AT4G35720, AT4G35750, AT4G35820, AT4G35987, AT4G36140, AT4G36430, AT4G36520, AT4G36635, AT4G36840, AT4G36970, AT4G37080, AT4G37110, AT4G37180, AT4G37240, AT4G37530, AT4G37550,
AT4G37660, AT4G37690, AT4G37710, AT4G37860, AT4G38010, AT4G38340, AT4G38380, AT4G38780, AT4G38781, AT4G38790, AT4G38980, AT4G39040, AT4G39270, AT4G39380, AT4G39700, AT4G39720, AT4G39753, AT4G39900, AT4G40040, AT4G40045, AT5G01020, AT5G01030, AT5G01170, AT5G01200, AT5G01430,
AT5G01440, AT5G01720, AT5G01780, AT5G02050, AT5G02060, AT5G02330, AT5G02435, AT5G02440, AT5G02550, AT5G02570, AT5G02890, AT5G03310, AT5G03370, AT5G03440, AT5G03445, AT5G03580, AT5G03590, AT5G03640, AT5G03820, AT5G03830, AT5G04120, AT5G04267, AT5G04310, AT5G04350, AT5G04380,
AT5G04550, AT5G04680, AT5G04710, AT5G04885, AT5G04980, AT5G05300, AT5G05310, AT5G05790, AT5G05820, AT5G05830, AT5G05840, AT5G05985, AT5G06043, AT5G06330, AT5G06370, AT5G06380, AT5G06470, AT5G06480, AT5G06570, AT5G06670, AT5G06700, AT5G07152, AT5G07260, AT5G07330, AT5G07360,
AT5G07490, AT5G07580, AT5G07710, AT5G07810, AT5G07940, AT5G08090, AT5G08230, AT5G08350, AT5G08480, AT5G08520, AT5G08650, AT5G08660, AT5G09345, AT5G09445, AT5G09620, AT5G09850, AT5G10020, AT5G10060, AT5G10278, AT5G10290, AT5G10340, AT5G10350, AT5G10460, AT5G10570, AT5G10590,
AT5G10625, AT5G10700, AT5G10750, AT5G10820, AT5G10830, AT5G10970, AT5G11020, AT5G11130, AT5G11140, AT5G11360, AT5G11370, AT5G11470, AT5G11730, AT5G11770, AT5G11780, AT5G11990, AT5G12190, AT5G12236, AT5G12280, AT5G12360, AT5G12420, AT5G12890, AT5G12970, AT5G13090, AT5G13370,
AT5G13720, AT5G13760, AT5G13770, AT5G13880, AT5G14020, AT5G14030, AT5G14210, AT5G14370, AT5G14390, AT5G14410, AT5G14495, AT5G14500, AT5G14920, AT5G15000, AT5G15254, AT5G15390, AT5G15420, AT5G15430, AT5G15640, AT5G15660, AT5G15670, AT5G15948, AT5G15950, AT5G16010, AT5G16030,
AT5G16120, AT5G16360, AT5G16450, AT5G16567, AT5G16610, AT5G16680, AT5G16700, AT5G16950, AT5G17080, AT5G17270, AT5G17440, AT5G17570, AT5G17630, AT5G17840, AT5G17847, AT5G17850, AT5G17960, AT5G17980, AT5G18037, AT5G18040, AT5G18255, AT5G18260, AT5G18310, AT5G18600, AT5G18840,
AT5G18980, AT5G19060, AT5G19700, AT5G19900, AT5G19950, AT5G19960, AT5G20120, AT5G20180, AT5G20220, AT5G20700, AT5G20810, AT5G20840, AT5G20860, AT5G20885, AT5G20940, AT5G21080, AT5G21090, AT5G21910, AT5G21970, AT5G22090, AT5G22210, AT5G22310, AT5G22430, AT5G22555, AT5G22730,
AT5G22780, AT5G22791, AT5G22810, AT5G22850, AT5G22860, AT5G22990, AT5G23027, AT5G23155, AT5G23170, AT5G23240, AT5G23350, AT5G23360, AT5G23370, AT5G23400, AT5G23490, AT5G23890, AT5G23970, AT5G24050, AT5G24155, AT5G24210, AT5G24313, AT5G24318, AT5G24370, AT5G24390, AT5G24610,
AT5G24620, AT5G24710, AT5G24880, AT5G25050, AT5G25240, AT5G25265, AT5G25280, AT5G25410, AT5G25475, AT5G25770, AT5G25840, AT5G26080, AT5G26090, AT5G26300, AT5G26330, AT5G26620, AT5G26630, AT5G26680, AT5G26740, AT5G26800, AT5G26848, AT5G27220, AT5G27830, AT5G27930, AT5G28000,
AT5G28040, AT5G28160, AT5G28520, AT5G28690, AT5G29613, AT5G33330, AT5G35450, AT5G35580, AT5G35610, AT5G35660, AT5G35945, AT5G36190, AT5G36260, AT5G37160, AT5G37240, AT5G37250, AT5G37310, AT5G37460, AT5G37730, AT5G37840, AT5G38070, AT5G38170, AT5G38790, AT5G38820, AT5G39120,
AT5G39330, AT5G39380, AT5G39410, AT5G39490, AT5G39850, AT5G40470, AT5G40660, AT5G40700, AT5G40710, AT5G40720, AT5G40830, AT5G40855, AT5G40860, AT5G40960, AT5G40970, AT5G40980, AT5G41050, AT5G41060, AT5G41100, AT5G41250, AT5G41380, AT5G41620, AT5G41685, AT5G41730, AT5G41740,
AT5G41750, AT5G41760, AT5G41765, AT5G41770, AT5G41810, AT5G42146, AT5G42200, AT5G42203, AT5G42232, AT5G42360, AT5G42370, AT5G42430, AT5G42504, AT5G42570, AT5G42655, AT5G42660, AT5G42720, AT5G42895, AT5G43000, AT5G43230, AT5G43490, AT5G43535, AT5G43680, AT5G43745, AT5G43790,
AT5G43830, AT5G43910, AT5G43960, AT5G44080, AT5G44150, AT5G44306, AT5G44720, AT5G44894, AT5G44990, AT5G45000, AT5G45020, AT5G45120, AT5G45310, AT5G45320, AT5G45350, AT5G45740, AT5G45745, AT5G46080, AT5G46190, AT5G46420, AT5G46500, AT5G46810, AT5G46850, AT5G47060, AT5G47170,
AT5G47430, AT5G47435, AT5G47540, AT5G47610, AT5G47790, AT5G47980, AT5G48060, AT5G48385, AT5G48465, AT5G48490, AT5G48500, AT5G48630, AT5G48640, AT5G48650, AT5G48657, AT5G48660, AT5G48675, AT5G48680, AT5G48750, AT5G48800, AT5G49015, AT5G49040, AT5G49050, AT5G49320, AT5G49334,
AT5G49350, AT5G49410, AT5G49530, AT5G49610, AT5G49665, AT5G49800, AT5G49850, AT5G49900, AT5G49950, AT5G50010, AT5G50011, AT5G50012, AT5G50040, AT5G50120, AT5G50150, AT5G50290, AT5G50780, AT5G50860, AT5G50915, AT5G51160, AT5G51190, AT5G51250, AT5G51260, AT5G51360, AT5G51410,
AT5G51470, AT5G51570, AT5G51795, AT5G51880, AT5G51920, AT5G52280, AT5G52430, AT5G52547, AT5G52882, AT5G52940, AT5G53020, AT5G53144, AT5G53240, AT5G53320, AT5G53330, AT5G53410, AT5G53451, AT5G53486, AT5G53730, AT5G53740, AT5G53750, AT5G53880, AT5G54148, AT5G54460, AT5G54480,
AT5G54531, AT5G54580, AT5G54700, AT5G54830, AT5G55507, AT5G55530, AT5G55565, AT5G55830, AT5G55950, AT5G55980, AT5G56040, AT5G56050, AT5G56060, AT5G56100, AT5G56120, AT5G56220, AT5G56365, AT5G56530, AT5G56690, AT5G56710, AT5G56745, AT5G56790, AT5G56880, AT5G56890, AT5G56920,
AT5G57060, AT5G57130, AT5G57330, AT5G57670, AT5G57750, AT5G58110, AT5G58120, AT5G58200, AT5G58340, AT5G58610, AT5G58640, AT5G59055, AT5G59360, AT5G59390, AT5G59460, AT5G60142, AT5G60150, AT5G60250, AT5G60285, AT5G60370, AT5G60400, AT5G60610, AT5G60650, AT5G60700, AT5G60966,
AT5G61140, AT5G61190, AT5G61330, AT5G61412, AT5G62080, AT5G62150, AT5G62576, AT5G62620, AT5G62800, AT5G62890, AT5G62910, AT5G63020, AT5G63063, AT5G63100, AT5G63135, AT5G63180, AT5G63680, AT5G63710, AT5G64030, AT5G64250, AT5G64341, AT5G64342, AT5G64343, AT5G64830, AT5G65000,
AT5G65005, AT5G65274, AT5G65320, AT5G65490, AT5G65580, AT5G65650, AT5G65687, AT5G66370, AT5G66500, AT5G66530, AT5G66535, AT5G66560, AT5G66600, AT5G66607, AT5G66817, AT5G66820, AT5G67000, AT5G67090, AT5G67120, AT5G67170, AT5G67350, AT5G67430, AT5G67460, AT5G67490, ATARD2,
ATAUX2-11, ATB' DELTA, ATBETAFRUCT4, ATBFRUCT1, ATCS, ATCSA-1, ATCSLC08, ATCTH, ATE2F2, ATG18D, ATG18G, ATGP4, ATH1, AtIPCS2, ATK3, ATL2, ATL3, ATL4, ATL4H, ATM, ATMAK3, ATMPK13, ATMYC1, ATN, AtNug2,
ATPMEPCRD, AtS40-3, ATSAC1B, ATSERAT3;1, ATSK12, AtSPO22, ATTPS6, ATXR6, AUG4, AUG7, AUR1, AZG2, B160, BAG2, BAM2, BAS1, BB, BBX13, BBX14, BBX17, BBX28, BCAT7, BEE2, BEH3, BEL10,
BGAL1, BGAL9, BGLU12, BGLU24, BGLU3, BGLU36, BGLU41, BGLU6, BG_PPAP, bHLH104, BIK1, BIO2, BKI1, BLI, BLT, BOB1, BPC3, BRL1, BRL2, BRL3, BRX-LIKE3, BSK8, BSMT1, BTI2, BUBR1,
bZIP16, bZIP19, bZIP2, BZIP27, bZIP4, bZIP5, BZIP53, bZIP68, bZIP7, BZIP9, BZO2H3, c-NAD-MDH3, C/VIF1, C/VIF2, CA2, CAB2, CAD1, CALS1, CAM5, CAM9, CAND1, CARA, CARB, CASP3, CAT9,
CB5-C, CB5LP, CBF4, CBSX5, CCB1, CCMH, CCP2, cdc2cAt, CDF1, CDF2, CDKB1;2, CDPK6, CDPK9, CDS4, CDT1, CERK1, CHR11, CHR38, CHUP1, CHX21, CIB5, CID12, CID4, CIL, CIPK4,
CIPK8, CKA1, ckl5, CKS, CKX6, CLC-A, CLE14, CLE16, CLE19, CLE22, CLE25, CLE41, CLE44, CLE45, CLE9, CLO4, CLPB2, CLPB3, CLPB4, CLT3, CNGC1, CNGC14, CNGC15, CNGC8, CNI1,
COI1, COL1, COL2, COPT3, CP12-1, cpHsc70-2, CPK2, Cpn60beta2, Cpn60beta3, CPR1, cPT9, CRCK1, CRF11, CRF4, CRF6, CRK1, CRK11, CRK18, CRK19, CRK27, CRK3, CRK32, CRK4, CRLK1, CRLK2,
CRR3, CRR6, CRY2, CSLA14, CSLD2, CSN5A, CSP3, CSTF77, CSY3, CSY5, CUC1, CUC3, CUL1, CUL3, CWLP, CYCA1;2, CYCA3;3, CYCB1;3, CYCB2;4, CYCB3;1, CYCD3;2, CYCP4;1, CYP51G1, CYP702A8, CYP705A12,
CYP705A6, CYP708A2, CYP714A2, CYP715A1, CYP71A23, CYP71A25, CYP71B12, CYP71B36, CYP722A1, CYP72A14, CYP76C3, CYP78A10, CYP78A8, CYP84A4, CYP86A4, CZF1, DA1, DAG1, DAR2, DAR3, DAR7, DBP1, DCL1, DCL3, DDI1,
DEL1, DELTA-OAT, DGK6, DGL, DHDPS1, DHNAT1, DIC2, DIN11, DJ1C, DJ1D, DL1C, DML1, DMP7, DNF, DOF2.4, DOT5, DPMS3, DREB19, DRNL, DSEL, DSS1(V), DTA2, DUR, DWA2, DXR,
E2F3, EB1a, EBP, EBS3, EC1.1, EC1.2, EC1.4, ECA2, ECIP1, ECT2, ECT3, ECT5, ECT8, EDA16, EDA18, EDA40, EDF3, EEL, EFE, EGY1, EHB1, EHD1, EIF4A-2, EIF4A1, EIF4G,
EIL3, EIN2, EIN3, ELF3, ELIP1, ELO1, EMB1030, emb1138, emb1427, EMB1444, EMB1467, EMB1865, emb1974, emb1997, emb2204, EMB2279, EMB2369, emb2738, emb2746, EMB2752, EMB2754, EMB2757, EMB2758, EMB2794, EMB3011,
EMB3123, EMB3144, EML2, ENDO5, ENGase85B, ENODL15, ENODL16, ENODL4, ENODL9, EP3, EPS1, ERD10, ERD15, ERD2, ERD4, ERD6, ERF104, ERF73, ERG28, ETO1, EXL2, EXO70D1, EXO70H4, EXPA14, EXPA4,
EXT3, F8H, FAD2, FAF1, FAF4, FAP2, FAS2, FBA4, FED A, Fes1A, FH8, FIM1, FIP1, FKD1, FLA10, FLA13, FLA17, FLD, FLS6, FMA, FRA3, FRD3, FRO8, FRS2, FRS4,
FRS5, FTIP1, FTSH6, ftsh7, FUS9, FUT11, FUT2, G1, G2484-1, G6PD1, GA2OX2, GA2OX4, GAD, GAE4, GAE6, GAI, GALS1, GALT1, GAMT2, GASA1, GASA3, GAT1_2.1, GATA12, GATA14, GATA23,
GATA3, GATA5, GATA6, GATA9, GATL2, GATL5, GAUT12, GBF6, GDPD4, GDPD5, GH3.9, GH9B8, GH9C2, GID1C, GL3, GLB1, GLC, GlcNAc1pUT1, GLL22, GLR1.3, GLR2.2, GLR2.4, GLR2.9, GLR3.6, GLTP2,
GLX2-1, GONST4, GOS12, GOX2, GP ALPHA 1, GPK1, GPP1, GPX2, GPX4, GR1, GRF1, GRF5, GRF6, GRI, GS2, GSH1, GSL1, GSL11, GSL12, GSTF10, GSTL1, GSTT2, GSTU10, GSTU25, GSTU3,
GT13, GT2, GTA2, GUS3, GUT1, GUT15, H2AXA, HA11, HA3, HA5, HA6, HAC5, HAE, HAM1, HAM4, HAP8, HAT1, HB-12, HB-2, HB1, HB22, HB25, HB32, HB53, HCF106,
HCF243, HCHIB, HDG1, HDG12, HDG2, HDG4, HDG8, HEB1, HEMA3, HEMG2, HIPP27, HIR2, HIS4, HISN6B, HIT3, HL, HMG2, HMGB6, HMT-1, HOL1, HON5, HSP18.2, HSP60, HTA11, HTA12,
HVA22A, HVA22H, HYL1, IAA15, IAA18, IAGLU, IAR3, ICK3, ICK6, ICR1, ICU2, IDD11, IDD16, IDD4, IDD7, IDH-III, IDH-IV, IDH2, IDN2, IIL1, ILL5, IMPA-5, IMPA-7, IPP1, IQD12,
IQD13, IQD14, IQD26, IQD28, IQD29, iqd32, iqd33, Iqd4, IQD5, IREG1, IRT3, ISPD, ITN1, J8, JAZ11, JMJ18, KAN2, KAN3, KAT1, KCO2, KCS14, KCS15, KICP-02, KINESIN-13A, KLCR2,
KNAT7, KNU, KP1, KUF1, KUP6, LAC1, LAC8, LACS3, LAZ1, LBD2, LBD4, LBD42, LBD7, LBD8, LBO1, LCAT3, LCR15, LCR17, LCR2, LCR23, LCR29, LCR30, LCR31, LCR34, LCR39,
LCR47, LCR57, LCR69, LCR81, LCR82, LD, LDA, LEA, LEP, LGT8, LHCA4, LHCB2.1, LHCB3, LHW, LIP1, LKP2, LNG1, LOG2, LOH2, LOJ, LOL1, LOL2, LOV1, LOX3, LOX4,
LPP2, LPP4, LPPepsilon1, LSH8, LSM2, LSM6A, LST8-2, LUG, LUL4, LUP1, MAC3A, MAKR5, MAN1, MAP65-1, MAP65-2, MAP70-2, MAPKKK14, MAPKKK5, MAPKKK6, MAX2, MBD8, MC8, MC9, MCA2, MCM5,
MEE23, MEE32, MEE40, MEE44, MEE55, MEE62, MEE65, MEE9, MEF7, MEKK1, MES11, MES15, MES16, MES3, MES5, MES7, MGL, MIR156g, MIR157a, MIR158b, MIR159a, MIR166e, MIR166f, MIR167c, MIR168a,
MIR169e, MIR391, MIR394b, MIR395d, MIR396a, MIR397a, MIR398a, MIR399a, MIR399c, MIR404, MIR417, MIR418, MIR778, MIR822, MIR831, MIR867, MKK4, ML2, MLO10, MLO12, MLO6, MLP165, MMD1, MNS2, MOB1-like,
MOD1, MOL1, MORF9, MP, MPC, MS1, MS5, MSD1, mSFC1, MSI1, MSL10, MSL5, MSL6, MSR1, MST1, MT2A, MT2B, MTA, MTM2, MTO2, MUB1, MUB4, MYB0, MYB100, MYB104,
MYB107, MYB19, MYB22, MYB33, MYB36, MYB59, MYB6, MYB68, MYB69, MYB7, MYB74, MYB80, MYB82, MYB84, MYB85, MYB87, MYB9, MYB95, MYBC1, MYR1, MYR2, NAC005, NAC014, NAC028, NAC044,
NAC047, NAC049, NAC050, NAC052, NAC088, NAC095, NAC096, NAC101, NANA, NAP, NAP57, NAR1, NAT7, NAT8, NCLPP7, NDB1, NDB4, NdhL, NDPK2, NET1C, NET1D, NF-YA2, NF-YA3, NF-YA6, NF-YA8,
NF-YC11, NFD3, NFU1, NFU4, NGA4, NHL12, NIK1, NIK2, NIK3, NIMIN-2, NIP2;1, NIP6;1, NKS1, NOL, NP3, NPR1, NPU, NPY3, NRAMP2, NRB4, NRP1, NRPB3, NRPB9B, NRPD1A, NRT1.1,
NST1, NTMC2T6.1, NUDT17, NUDT4, NUDT5, NUDT8, NUDX25, NUDX27, NVL, OEP7, OFP1, OFP17, OFP2, OFP8, OMT1, OPCL1, OPR3, ORC3, ORP1A, ORP1B, ORP4C, OTP43, OVA1, OVA2, OXS2,
PAA1, PAC1, PAD3, PAG1, PAL3, PAP1, PAP18, PAP19, PAP2, PAP20, PAP29, PATL2, PBB2, PBE1, PBL1, PBP1, PDCB1, PDE135, pde194, PDE340, PDE345, PDIL1-4, PDLP1, PEPKR1, PERK1,
PERK8, PFK5, PG1, PGDH, PGI1, PGIP1, PGK1, PGR3, PGR7, PHB3, PHO1, Phox1, PHS2, PHT1;5, PHT4;1, PHT4;2, PHV, PHYLLO, PI4K GAMMA 4, PID, PIF3, PIF7, PIN3, PIN4, PIN6,
PIP1B, PIP5K9, PK1B, PKR2, PLA-I{beta]2, PLA2-DELTA, PLAT2, PLDDELTA, PLDGAMMA1, PLL4, PLP3a, PLP6, PLR1, PLT2, PMM, PNP-A, PnsB1, PnsB2, PnsL3, POK2, POL, POLGAMMA2, POR C, PP2-A10, PP2-A13,
PP2-A2, PP2-A9, PP2-B1, PP2-B10, PP2-B14, PPAN, PPC2, PPX2, PR-1-LIKE, PRA1.G2, PRK1, PRK5, PRMT6, PROPEP2, PROPEP3, PROT2, PRS2, PSK5, PSK6, PTAC18, PTI1-4, PTL, PTR1, PUB17, PUB22,
PUB23, PUB43, PUM11, PUM4, PUM5, PUM7, PUP2, PUP5, PUX4, PWD, PWP2, PXY, PYD1, PYK10, PYL4, PYL7, RAB7A, RABA1b, RABA1c, RABA1i, RABA2c, RABG3c, RAC10, RAC3, RAD4,
RAD9, RALFL3, RAP2.2, RAP2.4, RBL14, RBL2, RCI2A, REM22, RFL1, RGF2, RGF5, RGL2, RGLG2, RGP1, RHA1A, RHA2B, RHD1, RHD6, RHM3, RHS17, RIN4, RIP1, RIP4, RKP, RLK902,
RLP16, RLP24, RLP29, RLP38, RLP48, RLP56, RNS3, ROC5, ROC7, ROPGEF10, ROPGEF5, ROXY1, RPL, RPL12-B, RPL18AA, RPN10, RPS14, RPS2, RPT2, RPT5B, RPT6A, RR12, RR22, RRP41, RTE1,
RTFL17, RTFL2, RTFL3, RTFL6, RUL1, RUXF, SAC51, SAM1, SAP130a, SARD1, SAUR36, SC3, SCAB1, SCAMP3, SCAR2, SCL14, SCP2, scpl14, SCPL15, scpl20, SCPL27, scpl28, scpl3, SCPL45, SCPL51,
SCR, SCRL26, SDF2, SDG11, SDG14, SDG29, SDG37, SDH4, SDH8, SDP1-LIKE, SDP6, SDR1, SDR5, SDS, SEC8, SEH, SEN2, SEOR1, SERK1, SETH6, SEX1, SFP1, SFR2, SGR5, SHA,
SHB, SHM7, SHN1, SHOT1, SHP1, SHV3, SHW1, SIAR1, SINAT2, SIP2;1, SIR, SK41, SKIP, SKIP2, SKIP5, SKL1, SKOR, SKS1, sks17, sks18, SKS6, SKU5, SLAH1, SLAH2, SLD2,
SLK2, SMP2, SMT1, SNOR95, SNRK2.2, SOG1, SOL1, SON1, SOS3, SP1L2, SPA4, SPC98, SPDS1, SPK1, SPL, SPL4, SPP2, SQS1, SR, SRF1, SRF6, SRG1, ST4C, STM, STN1,
STP4, STT3A, SUA, SUC5, SULTR1;3, SULTR4;1, SUS6, SUT4, SUVH1, SUVR2, SWEET13, SWEET3, SWEET4, SYP112, SYP23, SYP31, SYP42, SYP52, SYP71, SYTB, TAFII59, TAPX, TAS1A, TAS1B, TAS3b,
TBL1, TBL14, TBL28, TBL32, TBL36, TBL43, TBL8, TBP2, TCP20, TCP4, TCP9, TCTP, TEL1, TES, TET12, TET2, TET5, TGA9, TH8, TH9, THO1, THY-1, Tic22-III, Tic32-IVa, TIFY8,
TIM13, TIM17-2, TIM50, TIR1, TLP3, TLP4, TLP8, TMAC2, TMKL1, TMT1, TOC120, TOC132, TOC75-IV, TOE2, TOM20-3, TOM22-V, TOM7-2, TOPP6, TPPE, TPR10, TPR12, TPR16, TRE1, TRM11, TRM13,
TRM14, TRM15, TRM31, TRN2, TRX1, TSA1, TSM1, TT12, TT16, TT7, TUB5, TWD1, TY1, TYRDC, U2B'', UAP56a, UBC12, UBC28, UBC29, UBC35, UBC36, UBL5, UBP16, UBP18, UBP20,
UBP21, UCP5, UGD3, UGE3, UGP1, UGT71B1, UGT73B3, UGT75B1, UGT76E1, UGT85A1, UMAMIT20, UMAMIT23, UMAMIT24, UMAMIT3, UMAMIT38, UMAMIT41, UNE12, UNE6, UPS1, URH1, UVR3, VAMP713, VAMP727, VAP27-2, VCL1,
VDAC2, VEL1, VGDH2, VHA-A2, VLN2, VLN4, VPS22, VPS28-1, VPS35C, VPS46.2, WAKL1, WHY3, WIH2, WIP1, WIP3, WLIM2b, WNK4, WNK5, WOL, WOX13, WOX14, WOX4, WOX8, WPP1, WPP3,
WRKY14, WRKY15, WRKY17, WRKY20, WRKY25, WRKY29, WRKY30, WRKY32, WRKY4, WRKY41, WRKY51, WRKY59, WRKY61, WRKY62, WRKY65, WRKY66, WRKY8, XBAT34, XBCP3, XCP1, XCP2, XERO1, XIF, XIP1, XLG3,
XPL1, XTH11, XTH14, XYL4, YSL3, ZAT, ZAT11, ZAT6, ZFP8, ZIF1, ZIFL1, ZIFL2, ZIGA4, ZIP1, ZIP7, ZPR1

Regulon: DAG2 binding targets
Family: C2C2dof
Product: Dof-type zinc finger DNA-binding family protein
GEO sample: GSM1925191
